Organism: Homo sapiens
Source: miEAA, miRPathDB Reactome mature

microRNAs (5):
- hsa-miR-1276
- hsa-miR-664b-3p
- hsa-miR-579-3p
- hsa-miR-586
- hsa-miR-583

microRNA set: Activation of RAC1 downstream of NMDARs
